Organism: Homo sapiens
Source: ChEA3 tissue library, cervix
Content: genes co-expressed with the factor in samples of this tissue

Co-expressed genes (300):
FIG4 ZNF436 LCA5 ZMYND11 RCBTB1 GSTA4 CYP39A1 DESI2 STRADB TCAF1 ZNF711 GOPC RAB23 OSBPL1A RBFOX2 REXO2 CCDC112 USO1 TOP2B UBE2E3 SGCE ZNF112 MSRB3 DIXDC1 FAM8A1
GTF2IP4 ADAM23 RANBP9 MIMS2 PURG RAB9B CALD1 MAGED4 TMEM263 COG6 GPRASP2 BEND6 FNDC4 MAGED4B CDK19 CLIC4 TPT1 PNMA6A TMSB15A SMARCE1 GJA1 TPST1 TMEM117 CCNG1 CNRIP1
SCRN3 SERP2 PROS1 CSDE1 HDHD2 FAM114A1 RECK PHYH SCARB2 C8orf48 APPL2 POLR2M CBX1 TMEFF1 USP9YP21 UBE2H ALDH1A1 JAM3 HSD17B14 SLC26A10P LRRC66 ZNF502 MTCL3 LRCH2 PRKAR1A
BFSP1 RND3 KCNT2 SLC2A12 KIF3C BBS9 SAP30L NR0B1 CEP170 ODAD2 PCMTD2 CTSO NAP1L3 ZNF521 SMARCA1 UACA YES1 SEPTIN2 ZNF627 PCDHGA11 TMEM200A H2BW2 ZC2HC1A PCDHGB7 LL0XNC01-240C2.1
DNAI3 EPS8 SGIP1 PCDHGB4 PKD2 WDR26 CDO1 ETV1 MMUT KCND2 ADH5 CORO2B TCEAL2 DOK5 SRPX2 BNC2 CCDC178 CRYM RNF11 SOCS5 BBS7 RP11-798K23.5 THY1 FAP HOXD13
SFRP1 STON1 MSANTD3-TMEFF1 PCDHGA12 TMEM35A SH3D19 ZNF214 DHX40 CTSK LUM SHISA4 GNG12 MMP2 HEPH CNTNAP3P1 C19orf18 CTHRC1 BRINP1 TULP3 HMGN4 PCDHB3 CCNG2 MSTN LPAR1 DYRK3
RNF146 PRKG2 LHFPL6 UBTD2 RNF144A COL24A1 HOXA13 CTTNBP2 KLHL4 RP11-703I16.3 MRFAP1L1 GPX8 PTGES3P1 VAT1L PAM PCDHB5 MAP1A ZC4H2 PTN NEFM PLPP4 RET ZNF606 SNCA PAMR1
RBM24 PKIA NLGN1 HOXD12 PTGFR PTGDR GNA14 WWTR1 SEMA3C PPP3CB TMOD1 PCDHA3 ATP5PBP5 CATSPERT TCEAL7 LRRC17 PCDHA6 DKK3 BDH2 HPSE2 KCNK2 RSPO1 FAM162B MEX3B GNG8
MITF PTPN21 DCN PCDHGA3 MAP4K5 RXFP1 AKAP19 CDC50A GPR161 LOX PCDHA2 ZNF454 TMEM64 SERINC1 ARHGAP42 ADGRL4 RBMXP4 PALLD TMEM132D GOLGA5 CFH PCDHB7 SGCB MAP1B STMN2
TBC1D3E UCHL1 PTPRA NUDT11 NPR2 CDH13 PKIG DPP4 TRPC1 COL14A1 AXIN2 HEBP2 GAS2 SPOCK1 SPHKAP SELENOP PCDHGA4 RP11-974F13.1 RP11-848P1.7 CNN3 ASTN1 COPZ2 C1S WNT2 GSC
ST13 PCDHGB2 TP53I3 IL33 TENM4 GABPA PRRX1 LOC100421166 FBXO11 AGTR1 METTL24 OLFML3 GRIA3 ZNF287 ZNF491 SPON2 RPS6KA2 EDA2R SNX9 MFAP4 TMEM215 KRTAP1-5 PCDHA7 HMCN1 PGBD1
TRPA1 HFM1 BBS10 CUL4B TMEM252 PCDH18 FIBIN MAGEH1 PCDHGB3 COL11A1 ADD3 NDN DPYSL3 MEX3A PDGFD RP13-565O16.2 GTF2A1L EMILIN1 DCAF12L2 ANGPTL2 TMEM150C NIPAL2 ARL1 PLPP1 AADAT

Transcription factor: ZNF184 (zinc finger protein 184)
